Organism: Homo sapiens
Source: ENCODE eCLIP, as collected in the RBP Gene Set Collection v1.0
Content: genes whose RNA carries reproducible eCLIP peaks of the protein in the named cell line

Bound RNAs (2995):
AAMP AARS1 AARS2 ABAT ABCA1 ABCA2 ABCA5 ABCA7 ABCB6 ABCC1 ABCC10 ABCC6 ABCD1 ABCF2 ABCF2-H2BK1 ABCG5 ABHD15-AS1 ABHD17A ABHD17B ABI2 ABL2 ACAA1 ACACA ACADVL ACAP3
ACAT2 ACIN1 ACLY ACO2 ACOX3 ACSF2 ACSF3 ACSL3 ACSS2 ACSS3 ACTB ACTG1 ACTN1 ACTN4 ACTR1B ACTR2 ACTR3 ACVR1B ACVR2B ADAM15 ADAR ADARB1 ADCY6 ADD1 ADGRL2
ADI1 ADORA2A ADORA2B ADPRS ADRM1 AEBP2 AFDN AFDN-DT AFTPH AGAP1 AGFG1 AGFG2 AGK AGPAT1 AGPAT3 AGPS AGRN AGT AGTRAP AGXT AHCTF1 AHCY AHCYL1 AHCYL2 AHDC1
AHNAK AHSA2P AIFM3 AJM1 AJUBA AK4 AK6 AKAP11 AKAP17A AKAP8 AKAP8L AKIRIN1 AKIRIN2 AKT1 AKT1S1 AKT2 ALDH3A2 ALDH4A1 ALDOA ALKBH6 ALKBH7 ALOX12P2 ALOXE3P1 AMD1 AMDHD2
AMFR AMN AMPD2 AMT AMZ2 AMZ2P1 ANAPC2 ANAPC7 ANG ANKMY1 ANKRD10 ANKRD11 ANKRD17 ANKRD18A ANKRD20A5P ANKRD28 ANKRD40 ANKRD52 ANKS1A ANKZF1 ANO7 ANO9 ANP32A ANP32B ANPEP
ANXA4 ANXA6 AOC2 AOPEP AP1G2 AP2A2 AP3B1 AP3D1 AP5Z1 APEH APH1A APLP2 APMAP APOB APOC1 APOC3 APOE APOL1 APOL2 APOM ARAP1 ARF1 ARF3 ARF5 ARFGAP1
ARFGAP2 ARFGEF1 ARFRP1 ARGLU1 ARHGAP1 ARHGAP12 ARHGAP27P1-BPTFP1-KPNA2P3 ARHGAP35 ARHGAP4 ARHGAP45 ARHGAP5 ARHGDIA ARHGEF1 ARHGEF10L ARHGEF11 ARHGEF12 ARHGEF16 ARHGEF2 ARHGEF40 ARID1A ARID1B ARID3A ARIH1 ARL10 ARL5A
ARL6IP4 ARL6IP6 ARMCX3 ARPC1B ARPC2 ARPC3 ARPC4 ARPC4-TTLL3 ARRB2 ARRDC1-AS1 ARSB ASAP2 ASAP3 ASB1 ASGR1 ASGR2 ASH1L ASL ASMTL ASMTL-AS1 ASPH ASPHD1 ASPSCR1 ASXL1 ATAD2
ATF4 ATF6B ATG2A ATG4B ATM ATN1 ATOSA ATP11A ATP11C ATP13A1 ATP13A3 ATP1A1 ATP2A2 ATP5F1C ATP6V0C ATP7B ATP8B3 ATP9B ATRN ATXN1 ATXN10 ATXN1L ATXN2 ATXN2L ATXN7L3
AUP1 AURKA AURKAIP1 AXIN1 AXIN2 B4GALNT4 BABAM2 BACE1 BAG6 BAHD1 BANF1 BANP BAP1 BAX BAZ2A BBC3 BCAM BCAN-AS2 BCAP31 BCAR1 BCKDK BCL2L1 BCL2L2 BCL2L2-PABPN1 BCL3
BCL6 BCL7B BCOR BCR BCS1L BDH1 BICRA BICRAL BIRC6 BIVM BIVM-ERCC5 BLACAT1 BLCAP BLOC1S5-TXNDC5 BLTP2 BMP4 BMPR1A BMS1 BNIP3 BNIP3L BOK BPHL BPIFB2 BRAT1 BRCA1
BRD1 BRD2 BRD4 BRD8 BRD9 BRF1 BRI3 BRWD3 BSDC1 BSG BST2 BTAF1 BTBD10 BTBD2 BTBD3 BTBD7 BTF3 BTRC BUD23 BZW1 C10orf88 C10orf95-AS1 C11orf24 C11orf58 C19orf25
C19orf48P C1GALT1 C1orf122 C1orf159 C1orf35 C1QTNF6 C1RL C2 C20orf204 C22orf39 C2orf42 C2orf72 C3 C3orf62 C5orf15 C5orf24 C6orf62 C8orf82 CA5A CABIN1 CACNA2D4 CADM1 CADM4 CALM1 CALM2
CALM3 CALML4 CAMK2G CAMK2N1 CAMKK2 CAMSAP3 CAMTA1 CANT1 CAP2 CAPN1 CAPN10 CAPN12 CAPN15 CAPRIN2 CAPZB CARD10 CARHSP1 CARM1 CARS2 CASC3 CASP3 CASP9 CBX2 CBX4 CBX5
CCDC106 CCDC12 CCDC125 CCDC127 CCDC137 CCDC142 CCDC144NL-AS1 CCDC183 CCDC47 CCDC57 CCDC61 CCDC85C CCDC88A CCDC9 CCDC92 CCDC93 CCM2 CCNB1IP1 CCND1 CCNDBP1 CCNG2 CCNI CCNL1 CCNT2 CCNY
CCNYL1 CCS CCT6A3P CD151 CD27-AS1 CD276 CD2AP CD63 CDC16 CDC37 CDC42 CDHR2 CDIP1 CDK12 CDK16 CDK17 CDK18 CDK19 CDK2AP1 CDK3 CDK4 CDK5RAP2 CDK5RAP3 CDK6 CDKN2D
CDS2 CEBPZOS CELF1 CELSR3 CENPB CENPX CEP164 CEP170B CEP250 CEP43 CEP72 CEP89 CEPT1 CERCAM CERK CERS2 CERS4 CERT1 CES1 CFAP20 CFAP410 CFB CFD CFLAR CGGBP1
CGNL1 CHASERR CHD1 CHD1-DT CHD1L CHD4 CHD6 CHD7 CHD8 CHD9 CHDH CHFR CHID1 CHKA CHKB CHKB-CPT1B CHLSN CHMP1A CHMP4A CHMP4B CHPF2 CHRD CHST12 CHST15 CHTF8
CIAO1 CIAO2B CIC CIRBP CIZ1 CKS2 CLASP1 CLASRP CLCN7 CLDN15 CLIC1 CLIP2 CLK2 CLN6 CLNS1A CLOCK CLPX CLSTN1 CLSTN3 CLTC CLTCL1 CLU CLUH CLUHP3 CMIP
CMTM3 CMTR1 CNBP CNDP2 CNN2 CNOT1 CNOT11 CNOT12 CNOT2 CNOT3 CNOT7 CNOT8 CNOT9 CNPY2 CNTNAP1 CNTROB COASY COBLL1 COG3 COG4 COG7 COL18A1 COL27A1 COL7A1 COL9A3
COLGALT1 COMMD4 COMMD4P1 COMMD7 COMT COPB1 COPE COPS8 COPS9 COQ8A COQ9 CORO1C CORO7 CORO7-PAM16 COX11 COX20 CPE CPNE1 CPSF1 CPSF7 CPVL CREB1 CREBBP CREBRF CREBZF
CRELD1 CRIM1 CRK CROCCP2 CROCCP3 CRTC1 CRTC2 CRYL1 CSDE1 CSK CSKMT CSNK1D CSNK1E CSNK1G1 CSNK1G2 CSNK1G3 CSNK2A1 CSPP1 CSRNP2 CST3 CTBP1 CTDSP1 CTDSP2 CTIF CTNNB1
CTNS-AS1 CTSA CTSB CTSD CTSH CTTN CTU2 CUL1 CUL4A CUL7 CUX1 CX3CL1 CXADR CXXC1 CXXC5 CYB5B CYB5R3 CYBA CYC1 CYP27A1 CYP2D8P CYP2W1 CYTH1 CZIB D2HGDH
DAB1 DAB2IP DAGLB DAPK3 DARS1 DAXX DAZAP1 DBI DCAF1 DCAF11 DCAF5 DCAF8 DCP1B DCUN1D2 DCUN1D3 DCUN1D4 DDAH2 DDB1 DDB2 DDIT4 DDR1 DDX11 DDX17 DDX39A DDX3X
DDX3Y DDX41 DDX42 DDX46 DDX5 DDX6 DEAF1 DEDD DEF8 DEK DENND1A DENND4A DENND4B DERL2 DERPC DGCR8 DGKD DGKG DGKI DHCR24 DHCR7 DHPS DHRS1 DHRS2 DHRS3
DHRSX DHX15 DHX16 DHX30 DHX34 DHX8 DHX9 DIAPH2 DIDO1 DIP2C DLC1 DLEU1 DLEU2 DLG1 DLGAP4 DLGAP4-AS1 DLK1 DMPK DMTN DNAH1 DNAJB6 DNAJC11 DNAJC13 DNAJC17 DNAJC25-GNG10
DNAJC5 DNPEP DOCK1 DOCK4 DOCK5 DOCK6 DOHH DOK4 DOK6 DOT1L DPF2 DPH1 DPH7 DPP4 DPP9 DPY19L4 DPY30 DQX1 DRC4 DRD4 DRG2 DSC2 DSG2 DSP DST
DTNBP1 DTX2 DTX2P1 DTX2P1-UPK3BP1-PMS2P11 DUS1L DUSP14 DUSP9 DUT DVL1 DVL2 DVL3 DYNC1H1 DYNC1LI2 DYNC2I1 DYNLL1 DYNLL2 DYNLT2B DYRK1A DYRK1B DZIP1 E2F3 E2F4 E4F1 ECH1 ECHDC2
ECI1 EDC4 EDF1 EED EEF1AKMT2 EEF1D EEF2 EFEMP2 EFHC1 EFNA1 EFNA2 EGFL8 EGFR EGLN3 EHBP1 EHBP1L1 EHMT1 EHMT2 EI24 EIF1 EIF2B5 EIF3A EIF3B EIF3G EIF4A1
EIF4B EIF4E EIF4G1 EIF5 EIF5A EIF6 EIPR1 ELF2 ELL ELL2 ELMO2 ELMO3 ELOC ELOF1 ELOVL5 ELP1 EMC7 EMC9 EME2 EML3 EML6 ENAH ENDOV ENGASE ENKD1
ENO2 ENPP3 ENSA ENTPD2 ENTPD6 ENTR1 EOLA2-DT EPCAM-DT EPHA2 EPHB4 EPHX2 EPN1 EPPK1 EPS8L2 EPS8L3 ERAP1 ERBB2 ERBB3 ERC1 ERCC1 ERCC2 ERCC3 ERF ERGIC1 ERGIC3
ERI2 ERI3 ERICH1 ERP29 ERRFI1 ERRFI1-DT ESF1 ESPN ESRRA ETFB ETV4 ETV5 EVA1A EWSR1 EXD3 EXOC3L4 EXOC5 EXOC7 EZH1 EZH2 F2 F7 FAAH FADD FADS1
FADS2 FAH FAM117A FAM120B FAM157C FAM168A FAM169A FAM171A1 FAM193B FAM20B FAM20C FAM219A FAM222B FAM3B FAM66D FAM76B FAM99B FANCA FAR2P1 FARP1 FARS2 FASN FASTK FBH1 FBL
FBLN1 FBRS FBRSL1 FBXL19 FBXL3 FBXO16 FBXO17 FBXO2 FBXO30 FBXO31 FBXO38 FBXO44 FBXO46 FBXO7 FBXW4 FCGRT FCHSD1 FCHSD2 FDFT1 FDPS FDXR FEM1C FGFBP3 FGFR3 FGFR4
FGFRL1 FGG FHIP1A FHIP1B FHL2 FIS1 FKBP10 FKBP11 FKBP2 FKBP3 FKBP8 FLNA FLNB FLOT2 FLVCR1 FMC1-LUC7L2 FMNL2 FN3K FNDC3B FOXA2 FOXA3 FOXK1 FOXK2 FOXN2 FOXN3
FOXO1 FOXO3 FOXP1 FOXP1-DT FOXP4 FOXP4-AS1 FOXRED1 FPGS FREM1 FSCN3 FSD1L FTCD FTX FUBP1 FUBP3 FUS FXYD1 FZD5 G3BP2 G6PC1 GAA GAB2 GABPB1 GABPB1-IT1 GADD45A
GAK GALE GALNS GALNT2 GAMT GANAB GAPDH GAPDH-DT GAPVD1 GARRE1 GATAD2A GATD1 GATD1-DT GCDH GCN1 GCNA GDPD5 GET4 GFOD3P GFPT1 GFUS GGA2 GGNBP2 GGPS1 GGT1
GGT7 GHRLOS GIGYF1 GJB1 GLCE GLG1 GLTC1 GLUD1 GLYCTK GMDS GMPPA GNA11 GNAI2 GNAQ GNAS GNAZ GNB1 GNB1L GNG10 GNG5 GNG7 GNPNAT1 GNPTG GOLGA2 GOLGA2P5
GOLGA3 GOLGA4 GOLGA7 GON4L GOSR1 GOSR2 GPAA1 GPATCH8 GPC3 GPR107 GPR108 GPR157 GPR35 GPRC5C GPS1 GPT2 GPX4 GRAMD1A GRAMD4 GRB2 GRB7 GREB1 GRIPAP1 GRK2 GRK5
GRK6 GRTP1 GSDMD GSE1 GSN GTF2H4 GTF2I GTF2IRD1 GTF3C1 GTF3C2 GTF3C4 GTPBP2 GTPBP4 GTPBP6 GUK1 GUSB GUSBP11 GXYLT2 GYG2 GYS1 H2AZ1 H3-3B HACD1 HACD2 HACL2
HAGH HAGLR HAPSTR1 HBP1 HCFC1 HCG18 HCN3 HDAC10 HDAC11 HDAC4 HDAC6 HDDC2 HDGF HDGFL2 HDHD3 HDLBP HEATR5A HECTD1 HECTD4 HELZ HERC2 HERC4 HES1 HES6 HEXD
HEXIM1 HEXIM2-AS1 HGFAC HGS HGSNAT HHEX HIGD1A HIGD2A HIPK2 HIRA HIVEP2 HJURP HK2 HLA-E HLF HM13 HMBOX1 HMGA2 HMGB2 HMGCR HMGCS1 HMGXB3 HMOX1 HNF1A HNF1A-AS1
HNF4A HNRNPA0 HNRNPA1 HNRNPA2B1 HNRNPA3 HNRNPD HNRNPDL HNRNPF HNRNPH1 HNRNPH3 HNRNPK HNRNPL HNRNPM HNRNPR HNRNPU HNRNPUL1 HNRNPUL2 HNRNPUL2-BSCL2 HOMER1 HOOK1 HOXA3 HPCAL1 HPN HPRT1 HPS1
HS1BP3 HS2ST1 HS3ST3B1 HS6ST1 HSBP1L1 HSF4 HSP90AA1 HSP90AB1 HSP90B1 HSPA12A HSPA5 HSPG2 HUS1 HUWE1 HYCC2 HYOU1 ICAM5 IDH1 IDI1 IER2 IER3 IFNGR2 IGF1R IGF2 IGF2BP1
IGF2BP2 IGF2BP3 IGF2R IGHMBP2 IGLON5 IGSF1 IKBKB IL13RA1 IL17RE IL18BP IL32 ILF2 ILF3 ILRUN IMMP2L IMPA2 INF2 ING1 INHA INO80 INO80E INPP4A INPP5A INPP5D INPP5E
INPPL1 INS-IGF2 INSIG2 INTS1 INTS11 INTS13 INTS15 INTS6 IP6K1 IP6K2 IPO7 IPO8 IQGAP3 IQSEC1 IRF3 IRX3 IST1 ISY1-RAB43 ISYNA1 ITFG2 ITGA9-AS1 ITGB1 ITGB1BP1 ITGB5 ITIH1
ITIH2 ITIH3 ITPA ITPR2 ITPR3 ITSN1 IZUMO4 JADE3 JAG1 JAK3 JARID2 JPT2 JRKL JUN KALRN KANSL1 KANSL1L KANSL3 KAT2A KAT5 KAT6A KAT8 KBTBD2 KCNIP2 KCNQ1OT1
KCTD15 KCTD21 KCTD6 KCTD9 KDELR1 KDELR2 KDM2A KDM3A KDM3B KDM4A KDM4B KDM5A KDM5B KDM6B KHDC4 KHNYN KHSRP KIAA0232 KIAA0753 KIAA0930 KIDINS220 KIF12 KIF13A KIF18B KIF1C
KIF3B KIFC1 KIFC2 KLC2 KLC4 KLF10 KLF13 KLF3 KLHDC10 KLHDC3 KLHL14 KLHL17 KLHL23 KLHL24 KLHL26 KMT2B KMT2D KMT2E-AS1 KMT5B KNOP1 KPNA4 KPNB1-DT KPTN KRIT1 KRT19
KRT8 KRTAP5-AS1 KRTCAP2 KTN1 KXD1 KYAT1 L3MBTL1 L3MBTL4 LAMA5 LAMB1 LAMB2 LAMP1 LAMTOR3 LAMTOR4 LANCL1 LAPTM4A LARP1 LARP4 LARP4B LAS1L LASP1 LBX2 LCAT LCN12 LDB1
LDLR LDLRAD4 LEMD1 LEMD2 LENG8 LENG8-AS1 LIG1 LIG4 LIME1 LIMK2 LIN54 LINC00106 LINC00205 LINC00511 LINC00668 LINC00963 LINC01089 LINC01118 LINC01311 LINC01342 LINC01770 LINC02210 LINC02210-CRHR1 LINC02323 LINC02866
LINC02878 LIPC LLGL1 LLGL2 LMAN2 LMF1 LMF2 LMNA LMNB2 LMO7 LMTK1 LMTK2 LMTK3 LNCTAM34A LNPEP LNX2 LONP1 LONRF1 LPCAT1 LPCAT2 LPCAT4 LPIN1 LPIN3 LRBA LRCH1
LRMDA LRP1 LRP5 LRP5L LRP6 LRPAP1 LRRC23 LRRC41 LRRC47 LRRC59 LRRC75B LRRC8D LRRFIP2 LSM12 LSM14B LSM8 LSS LTB4R2 LTBP3 LUC7L LUC7L2 LUC7L3 LUZP1 LY6G5B LYPLA2
LYRM1 LYSMD1 LZTR1 LZTS2 LZTS3 M6PR MACF1 MACROD1 MACROH2A1 MAD1L1 MADD MAEA MAFG MAFK MAGED2 MAGI2 MAGI2-AS3 MALRD1 MALT1 MAN2C1 MANF MAP2K1 MAP2K2 MAP2K3 MAP2K7
MAP3K1 MAP3K11 MAP3K4 MAP4 MAP4K3 MAP4K4 MAPK12 MAPK13 MAPK3 MAPK8IP3 MAPKBP1 MAPRE1 MARCHF7 MARCKS MARF1 MARK4 MAT2A MATCAP1 MATR3 MAVS MAZ MBD1 MBD2 MBD3 MBOAT7
MBTD1 MCF2L MCFD2 MCL1 MCM3AP MCM3AP-AS1 MCM7 MCRIP1 MCRIP2 MCRS1 MCTS2 MDM2 MDM4 MDN1 MED13 MED15 MED16 MED22 MED24 MED25 MED4 MED8 MEF2A MEGF6 MEGF8
MELTF MELTF-AS1 MEMO1 MEPCE METTL22 METTL26 MFSD12 MGA MGAT1 MGAT4A MGAT4B MGAT5 MGRN1 MGST2 MIA-RAB4B MIA2 MIB2 MICA MICALL2 MICOS10 MICOS10-NBL1 MIDN MIER1 MIER2 MIER3
MIF MIIP MINK1 MIR130AHG MIR135B MIR17HG MIR1915HG MIR210 MIR210HG MIR22HG MIR3142HG MIR34AHG MIR3652 MIR4479 MIR4713HG MIR6787 MIR8072 MIRLET7A1HG MKI67 MKLN1 MKNK2 MLF2 MLLT1 MLLT10 MLLT6
MLX MLXIPL MNMIP1 MNT MOB3A MORC3 MORF4L1 MORF4L2 MOSMO MOV10 MPC1 MPDU1 MPST MPV17L MRGBP MROH1 MRPL12 MRPL14 MRPL28 MRPL38 MRPS15 MRPS2 MRPS25 MRPS5 MRPS7
MSH2 MSH6 MSI2 MSL1 MSL2 MSMO1 MST1 MST1L MST1P2 MTA1 MTA2 MTCL2 MTDH MTF2 MTFR1L MTG1 MTG2 MTHFSD MTMR12 MTNAP1 MTPN MTSS1 MTSS2 MTUS1 MTX2
MUS81 MVD MXD3 MXD4 MXI1 MYADM MYBBP1A MYC MYDGF MYH10 MYH9 MYL12B MYL6 MYL6B MYLIP MYO18A MYO19 MYO1C MYO7A MYO9B MYPOP MYRF MZF1 MZF1-AS1 MZT2B
N4BP1 NAA10 NAA50 NAA60 NAB1 NAB2 NACC1 NACC2 NAGK NAGS NAMPT NAP1L1 NAP1L4 NARF NASP NAT10 NAT9 NAXD NBEA NBL1 NBPF15 NCAPG2 NCBP3 NCK2 NCKAP1
NCKIPSD NCLN NCMAP NCOA2 NCOA3 NCOA4 NCOA6 NCOR1 NCOR2 NDRG1 NDRG2 NDST1 NDUFA10 NDUFA11 NDUFA13 NDUFAF6 NDUFB1 NDUFB7 NDUFS2 NDUFV1 NEAT1 NECAB3 NECTIN2 NECTIN3 NEDD4L
NEIL1 NEK6 NELFA NELFB NELFCD NEU4 NEURL4 NF1 NFAT5 NFATC2 NFATC2IP NFATC3 NFE2L1 NFE2L2 NFIA NFKBIA NFRKB NGDN NGEF NIBAN2 NICN1 NINJ1 NINL NIP7 NIPSNAP1
NISCH NIT1 NKAIN4 NKD1 NKRF NLE1 NLGN2 NMD3 NME4 NMRAL1 NOC2L NOL10 NOL3 NOL4L NOP53 NOP56 NOP9 NORAD NOTUM NOXA1 NPAS2 NPC1L1 NPDC1 NPEPL1 NPEPPS
NPIPA1 NPM1 NPM3 NPTN NR1H3 NR1H4 NR2F1 NR2F6 NR5A1 NRBP1 NRBP2 NRIP1 NSD2 NSD3 NSMCE1 NSMF NSUN2 NT5C1B-RDH14 NT5DC2 NTMT1 NUCKS1 NUCLEOLIN NUDT16L1 NUDT3 NUFIP2
NUMB NUP153 NUP210 NUP50 NUS1 NXF1 NXN OAF OARD1 OAZ1 OBI1 OBSL1 OCRL ODF2 OGA OGDH OGFOD3 OGFR OGT OMA1 OPLAH ORC4 ORMDL1 ORMDL3 OSBP
OSBPL10 OSBPL2 OSBPL9 OTUD5 OXSM OXSR1 P2RY11 P2RY8 P3H4 P4HB PABPC1 PABPN1 PACS2 PACSIN2 PACSIN3 PAK4 PALM PALS1 PALS2 PAM16 PAN2 PANK1 PANK2 PANK4 PAQR7
PAQR8 PARD3 PARD6G-AS1 PATJ PATZ1 PAXBP1 PAXIP1 PBRM1 PBX2 PBXIP1 PC PCBP2 PCBP4 PCED1A PCF11 PCGF2 PCGF3 PCGF3-AS1 PCM1 PCMTD1 PCNP PCNX3 PCSK6 PCSK9 PCYT2
PDAP1 PDCD10 PDCD4-AS1 PDCD6 PDCD6-AHRR PDE4C PDE4D PDE6D PDE8A PDIA3 PDIA5 PDPR2P PDS5A PDXDC1 PDXK PDXP PEDS1-UBE2V1 PEG10 PEG3 PEX10 PEX26 PEX5 PFDN6 PFKFB4 PFKL
PFN1 PFN2 PGAP2 PGAP3 PGAP6 PGGHG PGP PGPEP1 PGRMC2 PGS1 PHF1 PHF10 PHF14 PHF2 PHF23 PHF3 PHF8 PHIP PHLDA3 PHPT1 PHRF1 PHYKPL PI4KA PI4KAP1 PIAS4
PICALM PIEZO1 PIGU PIGZ PIH1D1 PIK3CB PILRB PIM1 PIP4K2B PIP4P1 PIP5K1C PITPNA PITPNM1 PKD1 PKD1P3 PKD1P6 PKD1P6-NPIPP1 PKDCC PKM PKNOX1 PKP3 PKP4 PLCB1 PLCG1 PLCXD1
PLD5P1 PLEC PLEKHA1 PLEKHA7 PLEKHG2 PLEKHJ1 PLEKHM1 PLIN2 PLK1 PLLP PLOD1 PLS3 PLXDC2 PLXNA1 PLXNB1 PLXNB2 PLXND1 PMM2 PMS1 PMS2P3 PNCK PNISR PNKD PNKP PNPLA2
PNPLA3 PNRC1 POFUT2 POFUT4 POGZ POLD1 POLD2 POLG POLR1A POLR2C POLR2E POLR2H POLR2J4 POLR3E POLRMT POM121 POM121C POR POU2AF3 POU4F1 POU5F1 PPAN PPAN-P2RY11 PPARA PPARG
PPFIA3 PPIA PPIF PPIG PPIL2 PPM1A PPP1CB PPP1CC PPP1R10 PPP1R12A PPP1R12C PPP1R13B PPP1R21 PPP1R26 PPP1R37 PPP1R3E PPP1R8 PPP2CB PPP2R1A PPP2R2A PPP2R2D PPP2R3B PPP4C PPP4R1 PPP4R2
PPP4R3B PPP6R1 PPP6R2 PPT2-EGFL8 PRAG1 PRDM10 PRELID3A PRICKLE4 PRKAA1 PRKAR1B PRKCD PRKCSH PRKCZ PRKD2 PRKDC PRKRIP1 PRMT1 PRMT2 PRMT5 PRMT7 PROB1 PROC PRODH2 PROX1 PROZ
PRP4K PRPF19 PRPF3 PRPF31 PRPF40A PRPF6 PRPF8 PRR12 PRR14 PRR3 PRR7-AS1 PRRC2A PRRC2B PRRC2C PRRG1 PRXL2B PSAP PSD4 PSMA4 PSMB5 PSMB7 PSMC4 PSMC5 PSMD4 PSME2
PSME3IP1 PSME4 PTBP1 PTBP2 PTCHD4 PTGES2 PTK2 PTK7 PTMA PTMS PTOV1 PTP4A1 PTP4A2 PTP4A3 PTPA PTPN12 PTPRF PTPRG PTPRH PTPRM PTPRN2 PTPRS PTPRU PTTG1IP PUF60
PUM2 PURA PUS1 PVALEF PVR PVRIG2P PVT1 PXDC1 PYCR1 PYGB PYGO2 QKI QPRT QRICH1 QSER1 QSOX2 QTGAL QTRT1 R3HDM2 R3HDM4 RAB11B RAB11FIP3 RAB11FIP4 RAB12 RAB17
RAB1A RAB30-DT RAB35 RAB40C RAB42 RAB43 RAB4A RAB4B RAB4B-EGLN2 RAB5A RAB5B RABEP1 RABGAP1 RABGEF1 RABGEF1P1 RABL6 RAD23A RAD23B RAD9A RAF1 RAI1 RALGAPA2 RALGDS RALGPS2 RAN
RANBP1 RANBP3 RANBP3-DT RAP1A RAP1GAP RARRES2 RASA1 RASA2 RAVER1 RBAK RBAK-RBAKDN RBBP6 RBBP7 RBCK1 RBFA RBFOX2 RBM12 RBM14 RBM14-RBM4 RBM19 RBM25 RBM26 RBM27 RBM3 RBM33
RBM5 RBM6 RBMS1 RBPJ RBX1 RC3H1 RCC2 RCOR3 RDH11 RDH14 RECQL5 REPIN1 RER1 RERE RETREG2 REV1 REXO1 REXO2 RFC1 RFLNA RFNG RFX1 RFX7 RFXAP RGP1
RGS12 RGS14 RHBDL1 RHBG RHEB RHOB RHOC RHOF RHOT2 RHPN1 RHPN2 RIC8A RIC8B RING1 RIOK3 RIPOR1 RMDN3 RMP64 RNASE4 RNASET2 RNF111 RNF121 RNF123 RNF126 RNF181
RNF185 RNF2 RNF213 RNF216 RNF220 RNF24 RNF31 RNF32-DT RNF4 RNF8 RNH1 RNPEPL1 RNPS1 RNU6-9 ROCK2 ROGDI RORA RPA2 RPGR RPH3AL RPL13 RPL13A RPL17 RPL17-C18orf32 RPL18A
RPL19 RPL23A RPL29 RPL31 RPL36 RPL38 RPL41 RPL5 RPL8 RPS10-NUDT3 RPS11 RPS12 RPS13 RPS15 RPS19 RPS21 RPS23 RPS26 RPS6KA2 RPS6KA3 RPS6KB1 RPS7 RPTOR RPUSD1 RRBP1
RREB1 RRM2 RSPRY1 RTCA RTEL1 RTEL1-TNFRSF6B RTF1 RTKN RTL10 RUFY1 RUFY2 RUSC1 RUSC1-AS1 RUSF1 RUVBL2 RXRA RXRB S100PBP SACK1E SACK1H SACM1L SAE1 SAFB SAMD1 SAMD4A
SAP130 SAP30BP SAR1A SARDH SART1 SAT2 SBF1 SBF2 SBNO1 SBNO2 SC5D SCAF1 SCAF8 SCAMP4 SCAP SCARB1 SCARF2 SCARNA17 SCART1 SCD SCIRT SCN1A SCNN1D SCRIB SCRN2
SDC4 SDCCAG8 SDF2 SDF4 SDHC SDR39U1 SEC16A SEC23A SEC24B SEC31A SEC62 SEC63 SELENOI SELENON SELENOO SELENOW SEMA3B SEMA3G SEMA4C SEMA6C SEMA7A SENP3 SENP3-EIF4A1 SENP6 SEPTIN10
SEPTIN2 SEPTIN6 SEPTIN9 SERBP1 SERGEF SERINC2 SERINC5 SERPINA1 SERPINB6 SERPINF1 SERPINF2 SERPINH1 SERPINI1 SERTAD2 SETD1A SETD5 SETDB1 SF1 SF3B1 SF3B2 SF3B3 SFI1 SFPQ SFSWAP SFT2D1
SFXN1 SFXN5 SGCE SGPL1 SGTA SH2B1 SH3BP2 SH3BP4 SH3BP5L SH3D19 SH3GL1 SH3GLB2 SH3PXD2A SH3TC1 SH3YL1 SHANK2 SHANK3 SHB SHC1 SHLD2 SHMT2 SHPK SHROOM1 SIK3 SIN3A
SIN3B SINHCAF SIRAL2 SIRT2 SIRT5 SIX5 SKA2 SKI SKIC2 SKIL SLC12A4 SLC12A7 SLC12A9 SLC13A5 SLC16A3 SLC17A9 SLC19A1 SLC1A5 SLC22A23 SLC22A31 SLC23A2 SLC25A1 SLC25A10 SLC25A15 SLC25A28
SLC25A29 SLC25A33 SLC25A36 SLC25A39 SLC26A1 SLC26A11 SLC26A6 SLC27A4 SLC27A5 SLC28A1 SLC29A4 SLC2A14 SLC2A4RG SLC2A8 SLC2A9 SLC35B2 SLC35B3 SLC35H1 SLC37A3 SLC38A2 SLC38A3 SLC38A4-AS1 SLC38A5 SLC39A10 SLC39A14
SLC39A4 SLC39A5 SLC39A7 SLC41A3 SLC46A1 SLC47A1 SLC4A2 SLC50A1 SLC5A6 SLC66A1 SLC66A2 SLC67A1 SLC6A8 SLC75A1 SLC7A5 SLC7A5P2 SLC9A3-AS1 SLC9D1 SLCO4A1 SLCO4A1-AS1 SLX1A SLX1A-SULT1A3 SMAD2 SMAD3 SMAD3-DT
SMAD7 SMAD9 SMAP2 SMARCA1 SMARCAL1 SMARCC1 SMARCC2 SMARCD1 SMARCD2 SMC1A SMCO4 SMDT1 SMG1 SMG5 SMG6 SMG7 SMO SMOC1 SMOX SMPD4BP SMYD2 SNAI3-AS1 SNAPC3 SNAPC4 SND1
SNHG12 SNHG14 SNHG22 SNHG25 SNHG29 SNHG32 SNORC SNORD88B SNRNP200 SNRNP70 SNRPA SNRPB SNRPE SNRPN SNTB1 SNURF SNX12 SNX4 SNX8 SOCS5 SOCS6 SOD2 SON SORBS1 SORBS3
SOX13 SOX9 SP5 SPAG4 SPAG9 SPATA2 SPATA2L SPATS2 SPATS2L SPECC1L-ADORA2A SPESP1 SPG7 SPHK1 SPIDR SPIN1 SPIN2B SPOPL SPPL2B SPPL3 SPRED2 SPTAN1 SPTSSA SQLE SQSTM1 SRC
SRCAP SRCIN1 SREBF1 SREBF2 SREK1 SRF SRPK2 SRRM1 SRRM2 SRSF1 SRSF2 SRSF4 SRSF5 SRSF6 SS18L1 SSBP3 SSBP4 SSTR5-AS1 SSUH2 ST20 ST20-MTHFS ST3GAL2 ST3GAL3 STAG1 STAG3L5P-PVRIG2P-PILRB
STAP2 STARD10 STARD13 STARD9 STAT3 STAT5B STAT6 STAU1 STAU2 STC2 STIM2 STIP1 STK11 STK16 STK24 STK25 STK40 STMN3 STRBP STRN3 STRN4 STX10 STX16 STX16-NPEPL1 STX4
STX5 STX6 STXBP2 SUGP1 SUGP2 SULT2A1 SUMO1 SUN1 SUN2 SUPT20H SUPT3H SUPT4H1 SUPT5H SUPT6H SURF1 SUZ12 SUZ12P1 SYAP1 SYDE1 SYN3 SYNCRIP SYNGAP1 SYNGR2 SYNJ2 SYNRG
SYTL1 SZT2 TAB2 TACC1 TAF1 TAF10 TAF15 TAF1C TAF1D TAF4 TAF6L TAF9 TAFA5 TAOK1 TAOK2 TAOK3 TAP2 TAPT1 TARBP1 TARBP2 TARDBP TATDN2 TBC1D14 TBC1D16 TBC1D22A
TBC1D22B TBC1D2B TBC1D4 TBC1D8 TBC1D8B TBC1D9B TBCB TBCD TBCEL TBCEL-TECTA TBCK TBKBP1 TBL1X TBL1XR1 TBPL1 TCAF1 TCEA2 TCEA3 TCEAL4 TCF20 TCF25 TCF3 TCF7L2 TCIM TCIRG1
TDP2 TDRP TEAD1 TEAD3 TEAD4 TECPR1 TEDC1 TELO2 TEN1 TEN1-CDK3 TENT4B TERF2 TET3 TEX14BP TEX22 TF TFCP2 TFG TFPT TFR2 TGFBI TGFBRAP1 TGIF1 TGIF2 TGIF2-RAB5IF
THAP4 THOC7 THOP1 THRB THUMPD1 THUMPD3-AS1 TIMM13 TIPE1 TJAP1 TJP2 TKFC TKT TLE5 TLN1 TM4SF19-DYNLT2B TM6SF2 TM7SF2 TM9SF1 TMBIM1 TMC6 TMCC1 TMCO6 TMED9 TMEM120A TMEM120B
TMEM121 TMEM123 TMEM123-DT TMEM129 TMEM135 TMEM141 TMEM150A TMEM161A TMEM164 TMEM178A TMEM18 TMEM181 TMEM184A TMEM214 TMEM256 TMEM256-PLSCR3 TMEM259 TMEM276 TMEM276-ZFTRAF1 TMEM37 TMEM39B TMEM45B TMEM51 TMEM59L TMEM63A
TMEM63B TMEM74B TMEM86B TMEM8B TMEM9 TMEM94 TMEM98 TMPRSS9 TMUB1 TMUB2 TMX3 TNFRSF10D TNFRSF12A TNFRSF19 TNFRSF1A TNK2 TNKS TNPO2 TNRC18 TNRC6B TNS1 TNS2-AS1 TNS3 TNXB TOB1
TOLLIP TOMM40 TOMM70 TOP6BL TOR1A TOX4 TP53 TP53I13 TPCN2 TPD52 TPD52L2 TPI1 TPM1 TPM2 TPM4 TPRA1 TPRG1L TPRN TPST2 TPT1-AS1 TPTEP2-CSNK1E TRABD TRADD TRAF2 TRAF3IP2-AS1
TRAF4 TRAF7 TRAM2 TRAP1 TRAPPC14 TRAPPC3 TRAPPC4 TRAPPC9 TRIB3 TRIM13 TRIM24 TRIM25 TRIM28 TRIM32 TRIM33 TRIM41 TRIM47 TRIM52-AS1 TRIM56 TRIM65 TRIM71 TRIM8 TRIO TRIP10 TRIP12
TRIR TRMT1 TRMT2A TRMU TRNAU1AP TRPC4AP TRPM7 TRPV1 TRRAP TSC2 TSC22D4 TSGA10 TSLIG3B TSNARE1 TSPAN14 TSPAN4 TSPAN9 TSPEAR-AS1 TSPYL2 TSR1 TTC17 TTC3 TTC31 TTC38 TTLL4
TTPAL TTYH3 TUBB TUBB3 TUBB4B TUBGCP3 TUBGCP6 TULP4 TVP23C TVP23C-CDRT4 TXLNA TXN TXNDC11 TXNDC5 TXNRD2 U2AF2 UBA1 UBA2 UBALD1 UBAP1 UBB UBC UBE2A UBE2D3 UBE2E1
UBE2J2 UBE2K UBE2M UBE2N UBE2Q1 UBE2R2 UBE2V1 UBE2W UBE3A UBE3C UBP1 UBQLN4 UBR3 UBR4 UBR5 UBTD2 UBTF UBXN4 UBXN6 UCHL5 UGP2 UICLM ULK1 UNC13D UNC45A
UNC50 UNC5CL UNC93A UNC93B1 UNK UNKL UPF1 UPF3A UPK3BL3P UQCC1 UQCC2 UQCRC1 UQCRQ UROC1 USF2 USP10 USP11 USP12 USP22 USP24 USP3 USP32 USP34 USP36 USP49
USP54 USP7 UTP18 UTP3 UTP4 UTP6 UTRN UVSSA UXS1 VARS2 VAV2 VCF1 VDAC1 VEGFA VEGFB VGLL4 VIL1 VKORC1L1 VOPP1 VPS13A VPS13B VPS16 VPS26C VPS28 VPS29
VPS37B VPS37D VPS52 VPS53 VPS9D1 VWA1 WAC WAPL WASH2P WASH7P WASH8P WBP1L WBP2 WBP4 WDCP WDFY3 WDR1 WDR13 WDR20 WDR27 WDR33 WDR37 WDR4 WDR43 WDR45B
WDR5 WDR59 WDR6 WDR73 WDR81 WDR82 WIPF2 WNK2 WNK4 WNT3 WSB2 WTAP WWC1 WWC2 WWP1 WWP2 XAB2 XBP1 XPO1 XPO6 XPO7 XPOT XYLB XYLT2 YAP1
YEATS2 YKT6 YTHDC1 YTHDF3 YWHAE YWHAZ YY1-DT YY1AP1 ZBTB1 ZBTB18 ZBTB2 ZBTB20 ZBTB22 ZBTB4 ZBTB40 ZBTB5 ZBTB7A ZBTB7B ZC3H12A ZC3H14 ZC3H3 ZC3H7B ZC3H8 ZC3HAV1L ZC3HC1
ZCCHC14 ZDHHC14 ZDHHC17 ZDHHC8 ZFAND2B ZFAND3 ZFAND5 ZFAND6 ZFAS1 ZFC3H1 ZFHX2-AS1 ZFHX3 ZFP30 ZFP36L1 ZFP90 ZFP91 ZFP91-CNTF ZFPL1 ZFPM1 ZFTA ZFX ZFYVE19 ZFYVE27 ZFYVE9 ZGPAT
ZHX1 ZHX1-C8orf76 ZHX2 ZIM2 ZKSCAN2-DT ZMIZ1 ZMIZ2 ZMYM2 ZMYM3 ZMYM4 ZMYND11 ZMYND8 ZNF133 ZNF146 ZNF148 ZNF160 ZNF182 ZNF189 ZNF202 ZNF207 ZNF219 ZNF24 ZNF248 ZNF251 ZNF275
ZNF276 ZNF277 ZNF316 ZNF331 ZNF334 ZNF337 ZNF33A ZNF362 ZNF37A ZNF37BP ZNF384 ZNF395 ZNF407 ZNF425 ZNF428 ZNF436-AS1 ZNF44 ZNF441 ZNF443 ZNF444 ZNF48 ZNF484 ZNF500 ZNF503 ZNF512B
ZNF513 ZNF514 ZNF516 ZNF526 ZNF529-AS1 ZNF57 ZNF580 ZNF581 ZNF587 ZNF605 ZNF609 ZNF629 ZNF630 ZNF638 ZNF644 ZNF653 ZNF655 ZNF664 ZNF674 ZNF692 ZNF706 ZNF707 ZNF710 ZNF740 ZNF768
ZNF775 ZNF781 ZNF783 ZNF784 ZNF786 ZNF787 ZNF789 ZNF799 ZNF84 ZNF891 ZNHIT1 ZNHIT3 ZNRF3 ZSCAN29 ZSCAN5A ZSCAN9 ZSWIM8 ZSWIM9 ZXDC ZZZ3

RNA-binding protein and cell line: PRPF4 HepG2
